dense core granule exocytosis
Sus scrofa, Gene Ontology annotations

The secretion of molecules (e.g. neuropeptides, insulin-related peptides or neuromodulators such as serotonin and dopamine) contained within a membrane-bounced dense core granule by fusion of the granule with the plasma membrane of a cell in response to increased cytosolic calcium levels.

Identifier: GO:1990504
Synonyms: dense core vesicle exocytosis
Parent terms: is a calcium-ion regulated exocytosis; is a dense core granule localization; is a establishment of vesicle localization
Child terms with annotated genes: dense core granule priming (2); neuronal dense core vesicle exocytosis (3)
Aspect: biological process
Evidence codes: IEA electronic annotation

Genes annotated directly (2):
- CADPS2 (calcium dependent secretion activator 2): involved in, IEA
- CADPS (calcium dependent secretion activator): involved in, IEA

Further genes annotated to more specific terms (5):
STXBP1, STXBP2, STXBP3, UNC13A, UNC13C
